Organism: Mus musculus (genes given as human orthologs)
Source: Harmonizome dataset MPO Gene-Phenotype Associations
Set type: phenotype
Association: gene-phenotype associations from phenotyping studies of knockout mice
Measurement: association by various assays depending on phenotype

Genes (11):
TAF10 LIN9 TXNRD1 NBN SOX2 UBA3 GTF2I NANOG KIF16B CDC42 CXXC1

Gene list: absent embryonic epiblast
absence of the transient structure derived from the inner cell mass which lies above the hypoblast; the epiblast tissue gives rise to the three primary germ layers (ectoderm, definitive endoderm, and mesoderm) and to the extraembryonic mesoderm of the visceral yolk sac, the allantois, and the amnion (Mammalian Phenotype Ontology, MP_0011184)
Link: http://www.informatics.jax.org/searches/Phat.cgi?id=MP:0011184
